# insulin-like growth factor I binding

Organism: Sus scrofa
Source: Gene Ontology annotations
Aspect: molecular function
Evidence codes: IBA biological aspect of ancestor; IEA electronic annotation; ISS sequence or structural similarity

Binding to insulin-like growth factor I.

Genes annotated directly (7):
- IGFBP1 (insulin like growth factor binding protein 1): enables, IBA
- IGFBP2 (insulin like growth factor binding protein 2): enables, ISS; IBA; IEA
- IGFBP3 (insulin like growth factor binding protein 3): enables, IBA; IEA
- IGFBP4 (insulin like growth factor binding protein 4): enables, IBA
- IGFBP5 (insulin like growth factor binding protein 5): enables, IBA
- ITGAV (integrin subunit alpha V): contributes to, IEA
- ITGB3 (integrin subunit beta 3): contributes to, IEA

Identifier: GO:0031994
Synonyms: IGF-I binding
Parent terms: is a insulin-like growth factor binding
